Umbilical cord blood (CB) cell, Umbilical cord blood
Homo sapiens, CellMarker 2.0

Papers: Accurate genomic variant detection in single cells with primary template-directed amplification. Proceedings of the National Academy of Sciences of the United States of America 2021 (PMID 34099548)
Tissue: Umbilical cord blood
Condition: normal

Marker genes (1):
- CD34 (CD34 molecule): experiment (PMID 34099548)
